Cyclophosphamide Metabolism Pathway
Rattus norvegicus, PathWhiz, Enrichment Map gene sets

Identifier: PW000580
Note: members projected from human orthologs

Genes (6):
Aldh1a1 Aldh3a1 Cyp2a3 Cyp2b2 Cyp2c11 Gstm2
